glutamate formimidoyltransferase activity
Canis lupus familiaris, Gene Ontology annotations

Catalysis of the reaction: 5-formimidoyltetrahydrofolate + L-glutamate = tetrahydrofolate + N-formimidoyl-L-glutamate.

Identifier: GO:0030409
Synonyms: glutamate formiminotransferase activity
Parent terms: is a hydroxymethyl-, formyl- and related transferase activity
Aspect: molecular function
Evidence codes: IBA biological aspect of ancestor; IEA electronic annotation

Genes annotated directly (1):
- FTCD (formimidoyltransferase cyclodeaminase): enables, IEA; IBA
